thiosulfate transport
Drosophila melanogaster, Gene Ontology annotations

The directed movement of thiosulfate into, out of or within a cell, or between cells, by means of some agent such as a transporter or pore.

Identifier: GO:0015709
Synonyms: thiosulphate transport
Parent terms: is a inorganic anion transport; is a sulfur compound transport
Aspect: biological process
Evidence codes: IBA biological aspect of ancestor; IDA direct assay

Genes annotated directly (2):
- Dic1 (Dicarboxylate carrier 1): involved in, IDA PMID:21130726; IBA
- Dic3 (Dicarboxylate carrier 3): involved in, IDA PMID:21130726; IBA

Genes annotated directly: involved in, IBA (4):
CG16736, CG6893, Dic2, Dic4
